microRNA set: EIF2B3
Species: Homo sapiens
Database: miEAA, NPInter mature

microRNAs (5):
hsa-miR-154-3p, hsa-miR-661, hsa-miR-615-3p, hsa-miR-3116, hsa-miR-590-3p
